Signature: Lung_Patnaik10_279genes
Species: Homo sapiens
Database: GeneSigDB
Description: Table S2. Descriptive statistics of expression values relative to reference for all expressed microRNAs
Tissue: Lung
Study organism: Human
Platform: miRNA Array
Source paper: PMID 20028859, TableS21

Genes (214):
HSA-MIR-220B, HSA-MIR-220C, MIR100, MIR106A, MIR106B, MIR107, MIR10A, MIR124-1, MIR124-2, MIR125A, MIR125B1, MIR125B2, MIR126, MIR129-1, MIR129-2, MIR130A, MIR130B, MIR136, MIR138-1, MIR141, MIR142, MIR143, MIR145, MIR146A, MIR146B,
MIR147B, MIR149, MIR150, MIR151A, MIR155, MIR15A, MIR15B, MIR16-1, MIR17, MIR181A1, MIR181A2, MIR181B1, MIR183, MIR184, MIR185, MIR186, MIR187, MIR1908, MIR191, MIR193A, MIR193B, MIR195, MIR197, MIR199A1, MIR199A2,
MIR19A, MIR19B1, MIR200A, MIR200B, MIR200C, MIR202, MIR208A, MIR20A, MIR20B, MIR21, MIR214, MIR215, MIR22, MIR221, MIR222, MIR223, MIR23A, MIR23B, MIR24-1, MIR25, MIR26A1, MIR26B, MIR27A, MIR27B, MIR296,
MIR297, MIR298, MIR299, MIR29A, MIR29B1, MIR29C, MIR300, MIR302C, MIR302D, MIR30A, MIR30B, MIR30C1, MIR30C2, MIR30D, MIR30E, MIR32, MIR320A, MIR326, MIR331, MIR338, MIR339, MIR340, MIR34A, MIR34B, MIR34C,
MIR361, MIR365A, MIR371A, MIR374A, MIR374B, MIR378A, MIR381, MIR382, MIR422A, MIR423, MIR424, MIR451A, MIR452, MIR483, MIR485, MIR486-1, MIR487B, MIR488, MIR490, MIR491, MIR492, MIR494, MIR498, MIR500A, MIR503,
MIR505, MIR508, MIR509-3, MIR510, MIR518B, MIR518C, MIR518E, MIR519D, MIR519E, MIR520D, MIR524, MIR525, MIR526B, MIR527, MIR542, MIR548B, MIR549A, MIR550A1, MIR551A, MIR551B, MIR552, MIR553, MIR557, MIR574, MIR576,
MIR583, MIR584, MIR585, MIR586, MIR596, MIR600, MIR602, MIR611, MIR612, MIR615, MIR617, MIR620, MIR622, MIR623, MIR625, MIR628, MIR629, MIR630, MIR631, MIR634, MIR635, MIR636, MIR637, MIR638, MIR640,
MIR642A, MIR645, MIR647, MIR657, MIR658, MIR659, MIR663A, MIR665, MIR668, MIR671, MIR675, MIR708, MIR720, MIR765, MIR766, MIR874, MIR877, MIR885, MIR887, MIR888, MIR890, MIR891A, MIR920, MIR921, MIR92B,
MIR93, MIR933, MIR934, MIR938, MIR939, MIR943, MIR99A, MIR99B, MIRLET7A2, MIRLET7B, MIRLET7C, MIRLET7D, MIRLET7E, MIRLET7I
